Gene list: Heme biosynthesis Homo sapiens P02746
Species: Homo sapiens
Database: Enrichr library Panther 2016
Set type: genes taking part in a curated pathway
Resource: http://www.pantherdb.org/pathway/

Genes (11):
- UROS (uroporphyrinogen III synthase)
- ALAD (aminolevulinate dehydratase)
- EARS2 (glutamyl-tRNA synthetase 2, mitochondrial)
- COX10 (cytochrome c oxidase assembly factor heme A:farnesyltransferase COX10)
- PPOX (protoporphyrinogen oxidase)
- UROD (uroporphyrinogen decarboxylase)
- CPOX (coproporphyrinogen oxidase)
- FECH (ferrochelatase)
- HMBS (hydroxymethylbilane synthase)
- EPRS1 (glutamyl-prolyl-tRNA synthetase 1)
- QARS
